Disease: Dry Skin, CTCAE
Species: Homo sapiens
Database: DisGeNET, all sources
UMLS: C1963094
Class: Finding

Score 0.1 to 0.3 (137):
ABCA1, ADA, ADAR, ALDH3A2, ALOX12B, STS, ATP7A, BRAF, CASR, CD28, CDK4, CDKN2A, CDKN2B, ERCC8, CST6, CTLA4, DDB2, DDOST, EDA, ERCC2, ERCC3, ERCC4, ERCC5, ERCC6, FGFR1,
FUCA1, KDSR, GJA1, GJB3, GNA11, GSN, GTF2E2, IL2RG, IL7R, INSR, KIF11, KRAS, LIG4, MC1R, MGMT, MITF, TRPM1, NAGA, NOTCH2, OTX2, PAH, PCNT, PEPD, PEX7, PHYH,
PKP1, POLH, PRKD1, MAP2K1, MAP2K2, RAF1, RAG1, RAG2, RMRP, SKIC2, SLC5A5, SOX2, SOX3, ELOVL4, SULT2B1, TERT, TGM1, THRA, TNFRSF1B, TRH, TSHR, UBE2A, XPA, XPC, RNF113A,
PAX8, BAP1, OFD1, IKBKG, TP63, PEX11B, HESX1, KYNU, CLDN10, CLDN1, OSMR, TRIP4, MPDU1, SKIC3, GINS1, ARNT2, GPNMB, RNASEH2A, EDAR, SPINK5, TREX1, DOLK, NLRP1, POT1, SAMHD1,
ABCA12, TINF2, MBTPS2, RIPK4, TERF2IP, NSUN2, PPP2R3C, SLC39A4, CHD7, SMARCAD1, KIF15, UVSSA, ALOXE3, NOD2, IFIH1, DCLRE1C, ELOVL1, ACD, RNASEH2B, WNT10A, RNASEH2C, IFT43, MYSM1, TWIST2, SDR9C7,
CYP4F22, GJB4, EDARADD, PROKR2, MPLKIP, RNF168, KANSL1, NIPAL4, GTF2H5, ALG11, LIPN, RNU4ATAC
